meningoencephalitis
Homo sapiens, Harmonizome dataset DISEASES Text-mining Gene-Disease Association Evidence Scores

A central nervous system disease that involves encephalitis which occurs along with meningitis. (Human Disease Ontology, DOID_10554)

Set type: disease
Association: gene-disease associations from automated text-mining of biomedical literature
Measurement: association by text-mining

Genes (156):
CD4, NLE1, FLYWCH1, CD79A, ALB, SPIN4, CARD9, CCL5, HSD11B2, MBP, HVCN1, APP, ALG11, DYNC1LI1, EXOSC8, ATG9A, DYRK3, TNF, CCL3, TLR9, CRP, CDSN, IL1B, PRF1, CCL2,
IL4, HOPX, IFNA8, CXCL10, IL6, CCR5, ZNF197, DOCK11, ADA, CXCL1, PSME1, AIF1, LIPI, DCAF17, MSMO1, CXCL9, RAF1, SCPEP1, SWAP70, HLA-B, ACTA1, CXCR3, HLA-DPB1, STAB2, CCR2,
CLPB, DYNLT1, BLOC1S4, TLR3, TIMM8A, STAT2, MMP9, POLI, ITGAD, TLR2, IGHV3-30, FAIM2, CCL11, EIF2AK2, ATP6V0A4, GPT2, PRRC2A, ZBTB17, ACSS2, GYPC, MYD88, MSI1, DDX47, LCK, ENTPD2,
PSMB10, SERPINB6, PTGDS, ATP6V0A1, CD163, AVP, ACTB, S100B, ICAM1, MYL12A, SLURP1, ACTG1, IFNG, NELFCD, CSPG5, CD44, TLR1, GML, IL1A, THY1, ADCY9, OAS1, ADCY6, CXCL13, HSPG2,
CFAP74, B2M, NKX6-2, RAG1, CD40LG, TCIRG1, LYZ, IL17A, IKBKG, TXNDC9, TREH, AOX1, ATP6V0A2, CGB7, ADCY8, CGB5, HLA-DRB5, CA4, SH2D1A, CGB3, ACLY, CGB8, MMP12, TSG101, PPP3R1,
PPT1, HLA-DRB4, ITGAM, CD3D, DNAH8, NDUFB9, CCL1, TOB1, PGAM1, GRIN2B, ACOT13, ECI1, TRIM37, GOT1, CCL24, CTSB, CD5, STAT1, SMPD2, ARHGEF16, ISG20, MX1, CFI, GOT2, NEFL,
LAMB3, CA6, IFNA2, GET4, TLR4, HLA-DRB1
